# TG(20:4(8Z,11Z,14Z,17Z)/15:0/20:4(8Z,11Z,14Z,17Z))

Organism: Homo sapiens
Source: Harmonizome dataset HMDB Metabolites of Enzymes
Set type: metabolite
Association: protein-metabolite associations by manual literature curation
Measurement: association by literature curation

Genes (34):
DGAT2 LIPE CPT2 APOC3 PNLIPRP1 MTTP P4HB CES1 APOE APOA5 LPL APOA4 MOGAT2 PNLIPRP2 DGAT1 PNLIP CPT1A APOB CEL PLB1 PNPLA4 CD36 LIPC MGLL APOA1
LIPA LIPG MOGAT3 MOGAT1 PNPLA3 CETP LIPF SLC27A1 CPT1B

Link: http://www.hmdb.ca/metabolites/HMDB55541
